mineralocorticoid biosynthetic process
Mus musculus, Gene Ontology annotations

The chemical reactions and pathways resulting in the formation of mineralocorticoids, hormonal C21 corticosteroids synthesized from cholesterol.

Identifier: GO:0006705
Synonyms: mineralocorticoid anabolism; mineralocorticoid biosynthesis; mineralocorticoid formation; mineralocorticoid synthesis
Parent terms: is a mineralocorticoid metabolic process; is a hormone biosynthetic process; is a steroid hormone biosynthetic process
Child terms with annotated genes: aldosterone biosynthetic process (3)
Aspect: biological process
Evidence codes: IDA direct assay; IEA electronic annotation; IGI genetic interaction; IMP mutant phenotype; ISO sequence orthology

Genes annotated directly (3):
- Cyp11b2 (cytochrome P450, family 11, subfamily b, polypeptide 2): involved in, IDA PMID:1686470; IMP PMID:18039983
- Cyp21a1 (cytochrome P450, family 21, subfamily a, polypeptide 1): involved in, IGI with UniProtKB:P08686 PMID:10602386; IMP PMID:3262053; ISO; IEA
- Hsd3b6 (hydroxy-delta-5-steroid dehydrogenase, 3 beta- and steroid delta-isomerase 6): involved in, IGI with Cry1, Cry2 PMID:20023637

Further genes annotated to more specific terms (2):
Cyp11b1, Cacna1h
